Organism: Homo sapiens
Source: miEAA, miRTarBase mature

microRNAs (43):
hsa-miR-559, hsa-miR-548as-5p, hsa-miR-548w, hsa-miR-192-5p, hsa-miR-548o-5p, hsa-miR-505-3p, hsa-miR-548ar-5p, hsa-miR-548b-5p, hsa-miR-548ak, hsa-miR-548ap-5p, hsa-miR-625-3p, hsa-miR-548au-5p, hsa-miR-4756-3p, hsa-miR-519d-3p, hsa-miR-548k, hsa-miR-548y, hsa-miR-548i, hsa-miR-548ae-5p, hsa-miR-17-5p, hsa-miR-20b-5p, hsa-miR-93-5p, hsa-miR-548ay-5p, hsa-miR-548h-5p, hsa-miR-548bb-5p, hsa-miR-548l,
hsa-miR-142-5p, hsa-miR-4708-5p, hsa-miR-548av-5p, hsa-miR-5590-3p, hsa-miR-6792-5p, hsa-miR-21-5p, hsa-miR-106b-5p, hsa-miR-548ab, hsa-miR-20a-5p, hsa-miR-548d-5p, hsa-miR-548ad-5p, hsa-miR-548aq-5p, hsa-miR-548j-5p, hsa-miR-548am-5p, hsa-miR-8054, hsa-miR-548c-5p, hsa-miR-548a-5p, hsa-miR-3613-3p

microRNA set: CD47
